neuron-glial cell signaling
Homo sapiens, Gene Ontology annotations

Cell-cell signaling that mediates the transfer of information from a neuron to a glial cell. This signaling has been shown to be mediated by various molecules released by different types of neurons, e.g. glutamate, gamma-amino butyric acid (GABA), noradrenaline, acetylcholine, dopamine and adenosine.

Identifier: GO:0150099
Synonyms: neuron-glia signaling; neuron-glia signalling; neuron-glial cell signalling; neurone-glia signaling; neurone-glia signalling; neurone-glial cell signaling
Parent terms: is a cell-cell signaling
Aspect: biological process
Evidence codes: IEA electronic annotation; ISS sequence or structural similarity

Genes annotated directly (5):
- ADRA1A (adrenoceptor alpha 1A): involved in, ISS (has start location noradrenergic neuron; has end location Bergmann glial cell); IEA
- ADRA1B (adrenoceptor alpha 1B): involved in, ISS (has start location noradrenergic neuron; has end location Bergmann glial cell)
- ADRA1D (adrenoceptor alpha 1D): involved in, ISS (has start location noradrenergic neuron; has end location Bergmann glial cell)
- GABBR1 (gamma-aminobutyric acid type B receptor subunit 1): involved in, ISS (has start location GABAergic interneuron; has end location astrocyte); IEA
- GABBR2 (gamma-aminobutyric acid type B receptor subunit 2): involved in, ISS (has start location GABAergic interneuron; has end location astrocyte)

Complexes and other annotated entities (1):
- GABA-B receptor complex: involved in, ISS (has start location GABAergic interneuron; has end location astrocyte)
